microRNA set: VARS
Species: Homo sapiens
Database: miEAA, miRTarBase mature

microRNAs (9):
hsa-let-7e-5p, hsa-miR-296-3p, hsa-miR-324-3p, hsa-miR-331-3p, hsa-miR-484, hsa-miR-615-3p, hsa-miR-760, hsa-miR-92a-3p, hsa-miR-93-3p
